attachment of meiotic spindle microtubules to kinetochore
Aspergillus nidulans FGSC A4, Gene Ontology annotations

The cellular process in which spindle microtubules become physically associated with the proteins making up the kinetochore complex in meiosis.

Identifier: GO:0051316
Synonyms: attachment of spindle microtubules to meiotic chromosome
Parent terms: is a attachment of spindle microtubules to kinetochore; is a meiotic cell cycle process; part of meiotic metaphase chromosome alignment
Aspect: biological process
Evidence codes: IEA electronic annotation

Genes annotated directly (1):
- ANIA_05815 (aurora family serine/threonine-protein kinase): involved in, IEA
